# resistance to chemicals: decreased (N-nitroso-N-methyl-4-aminobutyric acid)

Organism: Saccharomyces cerevisiae S288C
Source: Saccharomyces Genome Database phenotype annotations

Genes whose perturbation gives this phenotype (22):
- STP22 (ubiquitin-binding ESCRT-I subunit protein STP22): null, homozygous diploid, competitive growth, 2-fold or greater sensitivity to NMBA treatment based on a fitness defect (FD) score significance th PMID:34127714
- VPS36 (ESCRT-II subunit protein VPS36): null, homozygous diploid, competitive growth, 2-fold or greater sensitivity to NMBA treatment based on a fitness defect (FD) score significance th PMID:34127714
- VPS16 (tethering complex subunit VPS16): null, homozygous diploid, competitive growth, 2-fold or greater sensitivity to NMBA treatment based on a fitness defect (FD) score significance th PMID:34127714
- VPS27 (ESCRT-0 subunit protein VPS27): null, homozygous diploid, competitive growth, 2-fold or greater sensitivity to NMBA treatment based on a fitness defect (FD) score significance th PMID:34127714
- SUR1 (mannosylinositol phosphorylceramide synthase catalytic subunit SUR1): null, homozygous diploid, competitive growth, 2-fold or greater sensitivity to NMBA treatment based on a fitness defect (FD) score significance th PMID:34127714
- ACK1 (Ack1p): null, homozygous diploid, competitive growth, 2-fold or greater sensitivity to NMBA treatment based on a fitness defect (FD) score significance th PMID:34127714
- ELM1 (serine/threonine protein kinase ELM1): null, homozygous diploid, competitive growth, 2-fold or greater sensitivity to NMBA treatment based on a fitness defect (FD) score significance th PMID:34127714
- YML094C-A: null, homozygous diploid, competitive growth, 2-fold or greater sensitivity to NMBA treatment based on a fitness defect (FD) score significance th PMID:34127714
- SLT2 (mitogen-activated serine/threonine-protein kinase SLT2): null, homozygous diploid, competitive growth, 2-fold or greater sensitivity to NMBA treatment based on a fitness defect (FD) score significance th PMID:34127714
- SNF8 (ESCRT-II subunit protein SNF8): null, homozygous diploid, competitive growth, 2-fold or greater sensitivity to NMBA treatment based on a fitness defect (FD) score significance th PMID:34127714
- END3 (End3p): null, homozygous diploid, competitive growth, 2-fold or greater sensitivity to NMBA treatment based on a fitness defect (FD) score significance th PMID:34127714
- ILV1 (threonine ammonia-lyase ILV1): null, homozygous diploid, competitive growth, 2-fold or greater sensitivity to NMBA treatment based on a fitness defect (FD) score significance th PMID:34127714
- VPS63 (Vps63p): null, homozygous diploid, competitive growth, 2-fold or greater sensitivity to NMBA treatment based on a fitness defect (FD) score significance th PMID:34127714
- INO4 (Ino4p): null, homozygous diploid, competitive growth, 2-fold or greater sensitivity to NMBA treatment based on a fitness defect (FD) score significance th PMID:34127714
- VPS25 (ESCRT-II subunit protein VPS25): null, homozygous diploid, competitive growth, 2-fold or greater sensitivity to NMBA treatment based on a fitness defect (FD) score significance th PMID:34127714
- SRV2 (adenylate cyclase-binding protein): null, homozygous diploid, competitive growth, 2-fold or greater sensitivity to NMBA treatment based on a fitness defect (FD) score significance th PMID:34127714
- ACO1 (aconitate hydratase ACO1): null, homozygous diploid, competitive growth, 2-fold or greater sensitivity to NMBA treatment based on a fitness defect (FD) score significance th PMID:34127714
- CSG2 (mannosylinositol phosphorylceramide synthase regulatory subunit): null, homozygous diploid, competitive growth, 2-fold or greater sensitivity to NMBA treatment based on a fitness defect (FD) score significance th PMID:34127714
- VPS28 (ESCRT-I subunit protein VPS28): null, homozygous diploid, competitive growth, 2-fold or greater sensitivity to NMBA treatment based on a fitness defect (FD) score significance th PMID:34127714
- VPS8 (CORVET complex membrane-binding subunit VPS8): null, homozygous diploid, competitive growth, 2-fold or greater sensitivity to NMBA treatment based on a fitness defect (FD) score significance th PMID:34127714
- PMT2 (dolichyl-phosphate-mannose-protein mannosyltransferase PMT2): null, homozygous diploid, competitive growth, 2-fold or greater sensitivity to NMBA treatment based on a fitness defect (FD) score significance th PMID:34127714
- VPS4 (AAA family ATPase VPS4): null, homozygous diploid, competitive growth, 2-fold or greater sensitivity to NMBA treatment based on a fitness defect (FD) score significance th PMID:34127714

Parent terms: is a resistance to chemicals: decreased
